Disease: hand, foot and mouth disease
Species: Saccharomyces cerevisiae S288C
Database: Alliance of Genome Resources disease annotations
Description: A viral infectious disease that results in infection located in skin, has material basis in Enterovirus A (Enterovirus alphacoxsackie), which are transmitted by contaminated fomites, and transmitted by contact with nose and throat secretions, saliva, blister fluid and stool of infected persons. The infection has symptom fever, has symptom poor appetite, has symptom malaise, has symptom sore throat, has symptom painful sores in the mouth, and has symptom skin rash on the palms of the hands and soles of the feet.
Identifier: DOID:10881
Synonyms: Hand, Foot, Mouth Disease; HFMD; vesicular stomatitis and exanthem
Parent terms: is a Coxsackievirus Infections; is a viral infectious disease
Evidence codes: IEA electronic annotation

Associated genes (2):
- ACT1 (actin): marker via orthology, IEA based on ACTB (Hsa)
- PEP4 (proteinase A): implicated via orthology, IEA based on REN (Hsa)
